# GDP-dissociation inhibitor activity

Organism: Homo sapiens
Source: Harmonizome dataset GO Molecular Function Annotations 2025
Set type: molecular function
Association: gene-molecular function associations from curated gene annotations
Measurement: association by literature curation

Prevents the dissociation of GDP from a GTPase, thereby preventing GTP from binding. (Gene Ontology, GO_0005092)

Genes (14):
ARHGDIB GPSM2 CCDC88A EIF5 SH3BP4 ITGB1BP1 RANBP1 RGS14 ARHGDIA GDI2 ARHGDIG GDI1 NGB GPSM1

Link: http://amigo.geneontology.org/amigo/term/GO:0005092
